Organism: Homo sapiens
Source: Harmonizome dataset GeneRIF Biological Term Annotations
Set type: biological term
Association: gene-biological term associations from literature-supported statements describing functions of genes
Measurement: association by literature curation

Genes (8):
- STIM1 (stromal interaction molecule 1)
- FTO (FTO alpha-ketoglutarate dependent dioxygenase)
- FKTN (fukutin)
- VEGFA (vascular endothelial growth factor A)
- ANKH (ANKH inorganic pyrophosphate transport regulator)
- POMT1 (protein O-mannosyltransferase 1)
- POMT2 (protein O-mannosyltransferase 2)
- ORAI1 (ORAI calcium release-activated calcium modulator 1)

Set: cmd
